Vitamin K
Homo sapiens, Harmonizome dataset CTD Gene-Chemical Interactions

A fat-soluble vitamin required for the synthesis of prothrombin and certain other blood coagulation factors. (Chemical Entities of Biological Interest Ontology, CHEBI_28384)

Link: http://ctdbase.org/detail.go?type=chem&acc=D014812
Set type: chemical
Association: gene-chemical associations by manual literature curation
Measurement: association by literature curation

Genes (7):
- PTH (parathyroid hormone)
- UBIAD1 (UbiA prenyltransferase domain containing 1)
- RELA (RELA proto-oncogene, NF-kB subunit)
- PROS1 (protein S)
- APOE (apolipoprotein E)
- CYP11A1 (cytochrome P450 family 11 subfamily A member 1)
- CYP4F2 (cytochrome P450 family 4 subfamily F member 2)
